Organism: Homo sapiens
Source: Harmonizome dataset GeneRIF Biological Term Annotations
Set type: biological term
Association: gene-biological term associations from literature-supported statements describing functions of genes
Measurement: association by literature curation

Genes (25):
- TH (tyrosine hydroxylase)
- RACK1 (receptor for activated C kinase 1)
- RAB27A (RAB27A, member RAS oncogene family)
- MTOR (mechanistic target of rapamycin kinase)
- TYRP1 (tyrosinase related protein 1)
- TGFB1 (transforming growth factor beta 1)
- RAB11B (RAB11B, member RAS oncogene family)
- RHOA (ras homolog family member A)
- WIPI1 (WD repeat domain, phosphoinositide interacting 1)
- MIR340 (microRNA 340)
- WIF1 (Wnt inhibitory factor 1)
- MLANA (melan-A)
- FGF7 (fibroblast growth factor 7)
- KIF5B (kinesin family member 5B)
- BACE2 (beta-secretase 2)
- MIR203A (microRNA 203a)
- RAB17 (RAB17, member RAS oncogene family)
- MLPH (melanophilin)
- GPR143 (G protein-coupled receptor 143)
- MITF (melanocyte inducing transcription factor)
- APP (amyloid beta precursor protein)
- SDC2 (syndecan 2)
- PMEL (premelanosome protein)
- PRKCB (protein kinase C beta)
- MYO5A (myosin VA)

Set: melanosome
A tissue-specific, membrane-bounded cytoplasmic organelle within which melanin pigments are synthesized and stored. Melanosomes are synthesized in melanocyte cells. (Gene Ontology, GO_0042470)
